Phenotype: roller
Species: Caenorhabditis elegans
Database: WormBase phenotype annotations
Description: The body of the animal rotates around its long axis as the animal moves, causing the animal to move in a circular pattern. In liquid media, wave propogation is helical rather than planar.
Identifier: WBPhenotype:0000645
Parent terms: is a locomotor coordination variant
Child terms with annotated genes: left handed roller (10); right handed roller (5)

Genes whose perturbation gives this phenotype (36):
- air-1 (Aurora kinase): (allele) WBPaper00001474
- ccr-4 (poly(A)-specific ribonuclease): (RNAi) WBPaper00026635
- cdk-2 (Cyclin-dependent kinase 2;cyclin-dependent kinase): (RNAi) WBPaper00005654; (RNAi) WBPaper00006395
- dpy-11 (Thioredoxin-related transmembrane protein 1): (RNAi) WBPaper00053771
- dpy-13 (Cuticle collagen dpy-13): (RNAi) WBPaper00040146
- dpy-17 (Cuticle collagen dpy-17): (RNAi) WBPaper00006395
- dpy-2 (Cuticle collagen dpy-2): (allele) WBPaper00000031; (allele) WBPaper00005747
- dpy-3 (Nematode cuticle collagen N-terminal domain-containing protein): (RNAi) WBPaper00040146
- dpy-7 (Cuticle collagen dpy-7): (allele) WBPaper00000031
- dpy-8 (Nematode cuticle collagen N-terminal domain-containing protein): (RNAi) WBPaper00006395
- egl-18 (Putative transcription factor egl-18): (allele) WBPaper00004408; (allele) WBPaper00005609; (RNAi) WBPaper00004833
- ell-1 (OCEL domain-containing protein): (RNAi) WBPaper00040146
- F55A8.7: (allele) WBPaper00004408; (allele) WBPaper00005609
- gei-13 (Gex-3-interacting protein 13): (RNAi) WBPaper00005654; (RNAi) WBPaper00006395
- ifc-2 (IF rod domain-containing protein;Intermediate Filament, C;Intermediate filament protein ifc-2): (RNAi) WBPaper00005654
- let-502 (Rho-associated protein kinase let-502): (allele) WBPaper00002726; (allele) WBPaper00004448; (RNAi) WBPaper00004402; 3 more
- lsm-6 (U6 snRNA-associated Sm-like protein LSm6): (RNAi) WBPaper00005654
- mom-5 (Protein mom-5): (RNAi) WBPaper00006395
- nekl-2 (Serine/threonine-protein kinase nekl-2): (RNAi) WBPaper00004402
- nmy-1 (Myosin-11): (RNAi) WBPaper00025054; (RNAi) WBPaper00006149
- nol-16 (Nucleolar protein 16): (RNAi) WBPaper00029258
- rol-1 (Nematode cuticle collagen N-terminal domain-containing protein): (allele) WBPaper00000031
- rol-3 (Protein roller-3): (allele) WBPaper00000031; (RNAi) WBPaper00006395
- rol-6 (Cuticle collagen rol-6): (allele) WBPaper00000914; (RNAi) WBPaper00053771
- rol-8 (Cuticle collagen 6): (RNAi) WBPaper00053771
- rol-9: (allele) WBPaper00062278
- sma-1 (Spectrin beta chain): (allele) WBPaper00005858; (allele) WB:WBVar00142924; (RNAi) WBPaper00005654; 1 more
- sptf-3 (Specificity protein transcription factor 3): (RNAi) WBPaper00006395
- sqt-1 (Cuticle collagen sqt-1): (allele) WBPaper00005747; (allele) WBPaper00046878; (allele) WB:WBVar00144123; 3 more
- sqt-2 (Nematode cuticle collagen N-terminal domain-containing protein): (allele) WB:WBVar00242666; (RNAi) WBPaper00053771
- sqt-3 (Collagen triple helix repeat protein;Cuticle collagen 1): (allele) WB:WBVar00000369; (RNAi) WBPaper00024497; (RNAi) WBPaper00040146; 1 more
- tac-1 (Transforming acid coiled-coil-containing protein 1): (RNAi) WBPaper00005654
- taf-1 (Bromo domain-containing protein;Transcription initiation factor TFIID subunit 1): (RNAi) WBPaper00005654
- tpst-1 (Protein-tyrosine sulfotransferase A): (RNAi) WBPaper00035477
- unc-23 (BAG domain-containing protein): (RNAi) WBPaper00006395; (RNAi) WBPaper00025054; (RNAi) WBPaper00040284
- wbp-11 (WW domain-binding protein wbp-11): (RNAi) WBPaper00005654

Further genes annotated to more specific terms (1):
- T14B4.19 (Tantalus domain-containing protein)
